GO term: regulation of synaptic vesicle priming
Species: Homo sapiens
Database: Gene Ontology annotations
Description: Any process that modulates the frequency, rate or extent of synaptic vesicle priming. Synaptic vesicle priming is the formation of SNARE-containing complexes, bringing synaptic vesicle membrane and plasma membranes into close proximity and thereby facilitating membrane fusion.
Identifier: GO:0010807
Parent terms: is a regulation of protein-containing complex assembly
Regulates: regulates synaptic vesicle priming
Child terms with annotated genes: positive regulation of synaptic vesicle priming (2)
Aspect: biological process
Evidence codes: IBA biological aspect of ancestor; IDA direct assay; IEA electronic annotation; ISS sequence or structural similarity

Genes annotated directly (5):
- NAPA (NSF attachment protein alpha): involved in, IBA; IEA
- STXBP1 (syntaxin binding protein 1): involved in, ISS; IEA
- OSBPL2 (oxysterol binding protein like 2): involved in, IDA (occurs in glutamatergic synapse; occurs in hippocampal formation) PMID:36577376
- STX1B (syntaxin 1B): involved in, ISS (occurs in hippocampal neuron); IEA
- NAPB (NSF attachment protein beta): involved in, IBA; IEA

Genes annotated directly: involved in, IEA (4):
BRSK1, SYNGR3, STX1A, SYP

Further genes annotated to more specific terms (1):
UNC13B
